# dynein light intermediate chain binding

Organism: Caenorhabditis elegans
Source: Gene Ontology annotations
Aspect: molecular function
Evidence codes: IBA biological aspect of ancestor; IEA electronic annotation; IPI physical interaction; ISS sequence or structural similarity

Binding to a light intermediate chain of the dynein complex.

Genes annotated directly (6):
- zyg-12 (Zygote defective protein 12): enables, IPI with dli-1 PMID:14697201; IPI with dli-1 PMID:19635841; IBA
- grdn-1 (Girdin homolog): enables, IBA
- che-3 (Cytoplasmic dynein 2 heavy chain 1): enables, IEA; IBA; ISS PMID:10545497
- dhc-3 (Dynein Heavy Chain): enables, IEA; IBA
- dhc-1 (Dynein heavy chain, cytoplasmic): enables, IEA; IBA
- rilp-1 (RILP-like protein 1): enables, IBA

Identifier: GO:0051959
Parent terms: is a protein binding
